Gene set: GOBP_PORE_COMPLEX_ASSEMBLY
Species: Mus musculus
Database: MSigDB 2026.2.Mm, GO biological process
Description: pore complex assembly
Exact source: GO:0046931

Members (20):
Atp1a3 Adam10 Afdn Bad Tmem170 Ndc1 Plekha7 Ahctf1 Ano6 Gsdmd Pdzd11 Nup98 Rtn4 Nup107 P2rx7 Tspan33 Nup93 Fxr1 Nup153 Nup205
